GO term: protein localization to heterochromatin
Species: Homo sapiens
Database: Gene Ontology annotations
Description: Any process in which a protein is transported to, or maintained at, a part of a chromosome that is organized into heterochromatin.
Identifier: GO:0097355
Synonyms: protein localisation to heterochromatin
Parent terms: is a protein localization to chromatin
Aspect: biological process
Evidence codes: IBA biological aspect of ancestor; IDA direct assay

Genes annotated directly (3):
- CBX5 (chromobox 5): involved in, IDA PMID:40440427
- PPHLN1 (periphilin 1): involved in, IDA PMID:28581500; IBA
- TASOR (transcription activation suppressor): involved in, IDA PMID:28581500; IBA
